GO term: citrate secondary active transmembrane transporter activity
Species: Macaca mulatta
Database: Gene Ontology annotations
Description: Enables the transfer of citrate from one side of a membrane to the other, up its concentration gradient. The transporter binds the solute and undergoes a series of conformational changes. Transport works equally well in either direction and is driven by a chemiosmotic source of energy. Secondary active transporters include symporters and antiporters.
Identifier: GO:0071913
Synonyms: citrate carrier activity
Parent terms: is a tricarboxylate secondary active transmembrane transporter activity; is a citrate transmembrane transporter activity
Aspect: molecular function
Evidence codes: IBA biological aspect of ancestor

Genes annotated directly (1):
- SLC25A1 (solute carrier family 25 member 1): enables, IBA
